Gene set: GOBP_BLOOD_VESSEL_MATURATION
Species: Homo sapiens
Database: MSigDB 2026.2.Hs, GO biological process
Description: blood vessel maturation
Exact source: GO:0001955

Members (5):
- LYL1 (LYL1 basic helix-loop-helix family member)
- ACVRL1 (activin A receptor like type 1)
- S1PR1 (sphingosine-1-phosphate receptor 1)
- DDIT3 (DNA damage inducible transcript 3)
- RECK (reversion inducing cysteine rich protein with kazal motifs)
